Organism: Danio rerio
Source: ZFIN single-gene phenotypes, by affected structure or process
Aspect: biological process

Genes whose perturbation gives this phenotype (4):
- hmx1 (H6 family homeobox 1): (delayed) WT + MO1-hmx1 ZDB-PUB-121019-32
- id2a (inhibitor of DNA binding 2a): (arrested) WT + MO1-id2a ZDB-PUB-120928-17
- insm1a (INSM transcriptional repressor 1a): (disrupted) WT + MO3-insm1a ZDB-PUB-130709-31
- rx1 (retinal homeobox gene 1): (disrupted) WT + MO2-rx1 + MO3-rx1 ZDB-PUB-090217-31

Further genes annotated to more specific terms (5):
- ahi1 (Abelson helper integration site 1)
- chd7 (chromodomain helicase DNA binding protein 7)
- cplx4a (complexin 4a)
- hes4 (hes family bHLH transcription factor 4)
- rp2 (RP2 activator of ARL3 GTPase)

Phenotype: retinal cone cell differentiation
The process in which a relatively unspecialized cell acquires the specialized features of a retinal cone cell.
Identifier: GO:0042670
Parent terms: is a camera-type eye photoreceptor cell differentiation
Child terms with annotated genes: retinal cone cell development (4); retinal cone cell fate commitment (1)
